GO term: voltage-gated monoatomic ion channel activity involved in regulation of presynaptic membrane potential
Species: Mus musculus
Database: Gene Ontology annotations
Description: Voltage-gated ion channel activity, occurring in the presynaptic membrane, involved in regulation of presynaptic membrane potential. This is a key step in synaptic transmission, following the arrival of an action potential at the synapse.
Identifier: GO:0099508
Synonyms: voltage gated ion channel activity involved in regulation of presynaptic membrane potential; voltage-dependent ion channel activity involved in regulation of pre-synaptic membrane potential; voltage-dependent ion channel activity involved in regulation of presynaptic membrane potential; voltage-gated ion channel activity involved in regulation of pre-synaptic membrane potential
Parent terms: is a voltage-gated monoatomic ion channel activity
Aspect: molecular function
Evidence codes: IDA direct assay; IEA electronic annotation; IMP mutant phenotype; ISO sequence orthology; NAS non-traceable author statement

Genes annotated directly (7):
- Kcna4 (potassium voltage-gated channel, shaker-related subfamily, member 4): enables, IDA PMID:22615428; IMP PMID:22615428; NAS PMID:22615428
- Kcnh1 (potassium voltage-gated channel, subfamily H (eag-related), member 1): enables, IDA (occurs in parallel fiber to Purkinje cell synapse) PMID:25556795; IMP (occurs in parallel fiber to Purkinje cell synapse) PMID:25556795
- Kcnj11 (potassium inwardly rectifying channel, subfamily J, member 11): enables, IEA; ISO
- Kcnj6 (potassium inwardly-rectifying channel, subfamily J, member 6): enables, IDA PMID:10956667; IMP PMID:10956667; NAS PMID:10956667
- Kcnj8 (potassium inwardly-rectifying channel, subfamily J, member 8): enables, IEA; ISO
- Rimbp2 (RIMS binding protein 2): enables, IDA (occurs in calyx of Held) PMID:29967030; IMP (occurs in calyx of Held) PMID:29967030
- Scn1a (sodium channel, voltage-gated, type I, alpha): enables, IEA; ISO

Genes annotated directly: enables, ISO; IEA (5):
- Kcna2 (potassium voltage-gated channel, shaker-related subfamily, member 2)
- Kcnc1 (potassium voltage gated channel, Shaw-related subfamily, member 1)
- Kcnj3 (potassium inwardly-rectifying channel, subfamily J, member 3)
- Kcnmb4 (potassium large conductance calcium-activated channel, subfamily M, beta member 4)
- Scn10a (sodium channel, voltage-gated, type X, alpha)

Genes annotated directly: enables, ISO (5):
- Kcnc2 (potassium voltage gated channel, Shaw-related subfamily, member 2)
- Scn2a (sodium channel, voltage-gated, type II, alpha)
- Kcna1 (potassium voltage-gated channel, shaker-related subfamily, member 1)
- Kcnc4 (potassium voltage gated channel, Shaw-related subfamily, member 4)
- Kcnq5 (potassium voltage-gated channel, subfamily Q, member 5)
